Relations of Homo sapiens IL22RA1 in curated interaction databases, through Pathway Commons

IL22RA1 interacts with ATP13A2 (BioGRID) [PMID 33961781]; ATP2A3 (BioGRID) [PMID 33961781]; CCPG1 (BioGRID) [PMID 33961781]; CTDNEP1 (BioGRID) [PMID 33961781]; CYB5R1 (BioGRID) [PMID 33961781]; CYP51A1 (BioGRID) [PMID 33961781]; DCAKD (BioGRID) [PMID 33961781]; DHRS3 (BioGRID) [PMID 33961781]; DHRS7 (BioGRID) [PMID 33961781]; DIPK1A (BioGRID) [PMID 33961781]; EPHX1 (BioGRID) [PMID 33961781]; FBXW12 (BioGRID) [PMID 26171402]; GHDC (BioGRID) [PMID 33961781]; HNF4A (BIND) [PMID 14988562]; IL10RB (IntAct) [PMID 15120653]; IL20RB (IntAct) [PMID 22802649]; IL22 (IntAct/DIP/BioGRID/HPRD) [PMID 10875937, 11035029, 12513909, 18599299, 18675809, 20462497]; IL22RA2 (IntAct) [PMID 15120653]; JPH3 (IntAct) [PMID 32814053]; NFRKB (BioGRID) [PMID 33961781]; PDZD8 (BioGRID) [PMID 33961781]; PIGA (BioGRID) [PMID 33961781]; RETSAT (BioGRID) [PMID 33961781]; SLITRK5 (BioGRID) [PMID 33961781]; SMPD2 (BioGRID) [PMID 33961781].
IL22RA1 interacts with STAT3 (BioGRID) [PMID 21988832, 32807795, 33961781]; TMX2 (BioGRID) [PMID 33961781]; TYW1 (BioGRID) [PMID 33961781]; UPK3BL1 (BioGRID) [PMID 33961781].